Gene list: Pervasive Development Disorder
Species: Homo sapiens
Database: Enrichr library DisGeNET
Set type: genes associated with a disease
Resource: https://www.disgenet.org

Genes (128):
- ADORA2A (adenosine A2a receptor)
- AFF2 (ALF transcription elongation factor 2)
- ALDH1A3 (aldehyde dehydrogenase 1 family member A3)
- APC (APC regulator of Wnt signaling pathway)
- APOE (apolipoprotein E)
- AR (androgen receptor)
- ARSD (arylsulfatase D)
- ATP10A (ATPase phospholipid transporting 10A (putative))
- BDNF (brain derived neurotrophic factor)
- CACNA1G (calcium voltage-gated channel subunit alpha1 G)
- CASK (calcium/calmodulin dependent serine protein kinase)
- CBLN2 (cerebellin 2 precursor)
- CD38 (CD38 molecule)
- CHD2 (chromodomain helicase DNA binding protein 2)
- CHD8 (chromodomain helicase DNA binding protein 8)
- CLN8 (CLN8 transmembrane ER and ERGIC protein)
- CMIP (c-Maf inducing protein)
- CNTN4 (contactin 4)
- CNTNAP2 (contactin associated protein 2)
- CSF2 (colony stimulating factor 2)
- CTNND2 (catenin delta 2)
- CUX1 (cut like homeobox 1)
- CYP2C19 (cytochrome P450 family 2 subfamily C member 19)
- CYP2D6 (cytochrome P450 family 2 subfamily D member 6 (gene/pseudogene))
- DEL11P13 (Wilms tumor, aniridia, genitourinary anomalies and mental retardation syndrome)
- DHCR7 (7-dehydrocholesterol reductase)
- DPYD (dihydropyrimidine dehydrogenase)
- DRD2 (dopamine receptor D2)
- DRD3 (dopamine receptor D3)
- DRD4 (dopamine receptor D4)
- EHMT1 (euchromatic histone lysine methyltransferase 1)
- EN2 (engrailed homeobox 2)
- FABP3 (fatty acid binding protein 3)
- FKBP5 (FKBP prolyl isomerase 5)
- FMR1 (fragile X messenger ribonucleoprotein 1)
- FOXP1 (forkhead box P1)
- FRA7A
- GAN (gigaxonin)
- GFAP (glial fibrillary acidic protein)
- GLO1 (glyoxalase I)
- GPHN (gephyrin)
- GPR37 (G protein-coupled receptor 37)
- GRM7 (glutamate metabotropic receptor 7)
- GRM8 (glutamate metabotropic receptor 8)
- HERC2 (HECT and RLD domain containing E3 ubiquitin protein ligase 2)
- HRAS (HRas proto-oncogene, GTPase)
- HT (Hashimoto thyroiditis)
- HTC2 (hypertrichosis 2 (generalized, congenital))
- HTR2A (5-hydroxytryptamine receptor 2A)
- HTT (huntingtin)
- IL1RAPL1 (interleukin 1 receptor accessory protein like 1)
- ITGB3 (integrin subunit beta 3)
- KIRREL3 (kirre like nephrin family adhesion molecule 3)
- KMT2C (lysine methyltransferase 2C)
- KMT5B (lysine methyltransferase 5B)
- LAMC2 (laminin subunit gamma 2)
- LIN7B (lin-7 cell polarity scaffold B)
- MACROD2 (mono-ADP ribosylhydrolase 2)
- MAOA (monoamine oxidase A)
- MAPT (microtubule associated protein tau)
- MBD5 (methyl-CpG binding domain protein 5)
- MECP2 (methyl-CpG binding protein 2)
- MET (MET proto-oncogene, receptor tyrosine kinase)
- MIF-AS1 (MIF antisense RNA 1)
- MPDZ (multiple PDZ domain crumbs cell polarity complex component)
- MRTFB (myocardin related transcription factor B)
- MTHFR (methylenetetrahydrofolate reductase)
- NCS1 (neuronal calcium sensor 1)
- NDE1 (nudE neurodevelopment protein 1)
- NDUFS1 (NADH:ubiquinone oxidoreductase core subunit S1)
- NEXMIF (neurite extension and migration factor)
- NLGN3 (neuroligin 3)
- NLGN4X (neuroligin 4 X-linked)
- NOS1 (nitric oxide synthase 1)
- NOS2 (nitric oxide synthase 2)
- NR3C2 (nuclear receptor subfamily 3 group C member 2)
- NRXN1 (neurexin 1)
- NRXN3 (neurexin 3)
- ODAD4 (outer dynein arm docking complex subunit 4)
- OTX1 (orthodenticle homeobox 1)
- OXT (oxytocin/neurophysin I prepropeptide)
- OXTR (oxytocin receptor)
- PAFAH1B1 (platelet activating factor acetylhydrolase 1b regulatory subunit 1)
- PARK7 (Parkinsonism associated deglycase)
- PAX6 (paired box 6)
- PPP2R5D (protein phosphatase 2 regulatory subunit B'delta)
- PRKN (parkin RBR E3 ubiquitin protein ligase)
- PTCHD1 (patched domain containing 1)
- PTEN (phosphatase and tensin homolog)
- PTGES3 (prostaglandin E synthase 3)
- RAB11FIP5 (RAB11 family interacting protein 5)
- RAB39B (RAB39B, member RAS oncogene family)
- RBFOX1 (RNA binding fox-1 homolog 1)
- RELN (reelin)
- RFC1 (replication factor C subunit 1)
- RIT2 (Ras like without CAAX 2)
- RPP25 (ribonuclease P/MRP subunit p25)
- SCN2A (sodium voltage-gated channel alpha subunit 2)
- SHANK1 (SH3 and multiple ankyrin repeat domains 1)
- SHANK2 (SH3 and multiple ankyrin repeat domains 2)
- SHANK3 (SH3 and multiple ankyrin repeat domains 3)
- SLC19A1 (solute carrier family 19 member 1)
- SLC1A1 (solute carrier family 1 member 1)
- SLC25A12 (solute carrier family 25 member 12)
- SLC2A14 (solute carrier family 2 member 14)
- SLC2A3 (solute carrier family 2 member 3)
- SLC35A3 (solute carrier family 35 member A3)
- SLC6A2 (solute carrier family 6 member 2)
- SLC6A3 (solute carrier family 6 member 3)
- SLC6A4 (solute carrier family 6 member 4)
- SMARCA2 (SWI/SNF related BAF chromatin remodeling complex subunit ATPase 2)
- SMARCA4 (SWI/SNF related BAF chromatin remodeling complex subunit ATPase 4)
- SPAST (spastin)
- SRRM4 (serine/arginine repetitive matrix 4)
- STX1A (syntaxin 1A)
- SYN1 (synapsin I)
- TAOK2 (TAO kinase 2)
- TBX1 (T-box transcription factor 1)
- TCF20 (transcription factor 20)
- TCF4 (transcription factor 4)
- TNF (tumor necrosis factor)
- TRIO (trio Rho guanine nucleotide exchange factor)
- UCP3 (uncoupling protein 3)
- USP7 (ubiquitin specific peptidase 7)
- WT1 (WT1 transcription factor)
- XPO1 (exportin 1)
- YWHAE (tyrosine 3-monooxygenase/tryptophan 5-monooxygenase activation protein epsilon)
- ZNF713 (zinc finger protein 713)
